P granule
Drosophila melanogaster, Gene Ontology annotations

A small cytoplasmic, non-membranous RNA/protein complex aggregate in the primordial germ cells of many higher eukaryotes.

Identifier: GO:0043186
Parent terms: is a cytoplasmic ribonucleoprotein granule; part of germ plasm
Child terms with annotated genes: piP-body (1)
Aspect: cellular component
Evidence codes: IBA biological aspect of ancestor; IDA direct assay; IEA electronic annotation; IPI physical interaction; ISS sequence or structural similarity; TAS traceable author statement

Genes annotated directly (30):
- bru1 (bruno 1): located in, IDA PMID:15090597; IDA PMID:25862242
- vret (vreteno): located in, IDA PMID:21863019
- aub (aubergine): is active in, IDA PMID:17346786; IDA PMID:19651888; IDA PMID:19732946; IDA PMID:19959991; 6 more | located in, IDA PMID:11526087; IDA PMID:20362446; IPI PMID:20713507; IDA PMID:22303351; 6 more
- smg (smaug): located in, IDA PMID:38608012
- tud (tudor): is active in, IDA PMID:19959991; IDA PMID:25049272; IDA PMID:33376130 | located in, IDA PMID:16971472; IDA PMID:20659974; IPI PMID:20713507; IDA PMID:22303351; 2 more
- tej (tejas): is active in, IBA | located in, IDA PMID:20362446; IDA PMID:26295961
- pgc (polar granule component): located in, IDA PMID:8953037
- vas (vasa): is active in, IDA PMID:31123065; IDA PMID:33376130; IBA | located in, IDA PMID:20123973; IDA PMID:20362446; TAS PMID:2151612; IDA PMID:26295961; 2 more
- papi (papi): is active in, IBA | located in, IDA PMID:21447556; IEA
- Kots (Kotsubu): is active in, IDA PMID:35425810; IBA | located in, IDA PMID:25862242
- Mkrn1 (Makorin 1): is active in, IDA PMID:31978041
- shu (shutdown): is active in, IDA PMID:22902557
- Hel25E (Helicase at 25E): is active in, IDA PMID:23141543
- piwi (P-element induced wimpy testis): is active in, IBA | located in, IEA
- krimp (krimper): is active in, IDA PMID:19651888; IDA PMID:25049272; IDA PMID:33376130 | located in, IDA PMID:17428915; IDA PMID:20362446; IDA PMID:22303351; IDA PMID:26295961
- Nbr (Nibbler): is active in, IDA PMID:27851737
- me31B (maternal expression at 31B): located in, IDA PMID:21447556
- spn-E (spindle E): located in, IDA PMID:20362446; IDA PMID:26295961; IDA PMID:27091448
- tral (trailer hitch): located in, IDA PMID:21447556
- AGO3 (Argonaute 3): is active in, IDA PMID:17346786; IDA PMID:19651888; IDA PMID:19732946; IDA PMID:21106531; 5 more | located in, IDA PMID:20362446; IDA PMID:20980675; IDA PMID:21447556; IDA PMID:22303351; 4 more
- squ (squash): is active in, IDA PMID:17543859
- mael (maelstrom): is active in, IDA PMID:25049272 | located in, IDA PMID:12538514; IDA PMID:20362446
- vls (valois): located in, IDA PMID:15800004
- Fmr1 (Fragile X messenger ribonucleoprotein 1): located in, IDA PMID:25908854
- orb (oo18 RNA-binding protein): located in, IDA PMID:25862242
- CG11263 (uncharacterized protein): located in, ISS
- armi (armitage): is active in, IDA PMID:25049272; IDA PMID:31123065; IBA | located in, IDA PMID:31076285
- tapas (tapas): located in, IDA PMID:25287931
- abs (abstrakt): located in, IEA
- qin (qin): is active in, IDA PMID:33376130; IBA | located in, IDA PMID:22099305; IDA PMID:22157814; IDA PMID:26295961; IDA PMID:27091448

Genes annotated directly: is active in, IBA (5):
- bel (belle)
- CG6701 (uncharacterized protein)
- Helz (Helicase with zinc finger)
- Mov10 (Mov10 RISC complex RNA helicase)
- SNRPG (Small nuclear ribonucleoprotein G)

Shown not to apply (1):
- zuc (zucchini): located in, IDA PMID:20966047; IDA PMID:21397848

Complexes and other annotated entities (1):
- aubergine-tudor complex: located in, IPI PMID:20713507
